GO term: transverse filament
Species: Sus scrofa
Database: Gene Ontology annotations
Description: A structural unit of the synaptonemal complex that spans the regions between the lateral elements and connects them.
Identifier: GO:0000802
Parent terms: is a cellular anatomical structure; part of synaptonemal complex
Aspect: cellular component
Evidence codes: IBA biological aspect of ancestor; IEA electronic annotation

Genes annotated directly (2):
- STAG3 (STAG3 cohesin complex component): located in, IEA
- SYCP1 (synaptonemal complex protein 1): is active in, IBA | located in, IEA
